Gene set: regulation of Rab protein signal transduction (GO:0032483)
Species: Drosophila melanogaster
Database: FlyEnrichr library GO Biological Process 2018
Set type: genes annotated to a Gene Ontology biological process

Genes (12):
- Als2 (Amyotrophic lateral sclerosis 2)
- ca (claret)
- CG18659 (uncharacterized protein)
- Crag (Calmodulin-binding protein related to a Rab3 GDP/GTP exchange protein)
- Gapvd1 (GTPase activating protein and VPS9 domains 1)
- pns (pinstripe)
- Rab3-GEF (Rab3 GDP-GTP exchange factor)
- Rab3GAP1 (RAB3 GTPase activating protein subunit 1)
- Rabex-5 (Rabaptin-5-associated exchange factor for Rab5)
- Rich (RIC1 homolog)
- Sbf (SET domain binding factor)
- spri (sprint)
